Transcription factor: TP53 (tumor protein p53)
Species: Homo sapiens
Database: ChEA3 tissue library, fibroblast
Content: genes co-expressed with the factor in samples of this tissue

Co-expressed genes (300):
RCC2, LCK, KLHL23, SALL4, JPH1, AIF1L, CHD7, PHGDH, UNG, LIN28B, SEPHS1, FHDC1, ESRP1, IGF2BP1, VRTN, COBL, CAMKV, SALL2, FGFR2, LRATD2, NASP, CRIPTO, IGDCC3, CECR2, F11R,
ADD2, SYT6, HSP90AB1, PLEKHG4B, GABRB3, ORC1, SBK1, RPS6KA1, CKMT1A, CBX2, FBL, ZMYM3, NKAIN1, CCDC88C, USP44, B3GNT7, PSIP1, HOOK1, LLGL2, AHCY, ARRB2, PHC1, MCM3, ACVR2B, BEND3,
PIM2, SINHCAF, RBPMS2, VANGL2, KDF1, MYCN, HSD11B2, TERF1, TRIM71, PROM1, ARHGAP8, VASH2, AP1M2, TUNAR, CALB1, RP5-862P8.2, TICRR, SMARCC1, ARID3B, AASS, NR6A1, MYO5C, CXADR, LIN28A, HMGB3,
CRIP3, B4GALT6, HNRNPA1, SCG3, CKMT1B, NOLC1, TUBB2B, L1TD1, ZFP42, TCOF1, SLC7A3, NANOG, GPT2, IGSF1, PAICS, C13orf42, NMU, GRID2, VWDE, DENND1C, GGA2, MAD2L2, PHC1P1, SOX13, SEMA4D,
PAIP2B, RND2, TPD52, PHF21B, PALD1, SMPDL3B, PARP1, LRRN1, DDX11, POU2F1, TENT5B, CGNL1, EPCAM, SNRPA, PLA2G3, TRIM24, MARK1, GLDC, FABP6, TMEM125, EPHX3, MAL2, CENPV, SNRPN, KCNQ2,
FAM124A, PATZ1, ZDHHC22, IGSF21, RCOR2, RPS3, TDRP, RAB25, EPHA1, GRIK5, RBM47, CD24, KIF21B, HCN4, ZIC2, RAB11FIP4, JARID2, CDK18, NECTIN1, CRABP1, ZNF423, STRBP, ANP32A, PRKCQ, SORL1,
BEND4, RMI2, CNMD, CARD11, PALM3, PRDM14, FGFBP3, CLDN6, PCDH1, HLA-DPB2, SEMA6A, MARCKSL1, N4BP3, GCNT2, WNK2, IQGAP2, TTC9, EMX1, PRSS45P, IL17RD, FZD3, UGT3A2, ADGRV1, RIMS3, SYT2,
PTPRZ1, CCNB1IP1, UNC13A, PLEKHH1, EPB41, NIPSNAP1, RP11-255H23.2, ZSCAN10, MEX3A, MYBL2, PROSER1, TESMIN, TC2N, RNF44, DSC2, ZFHX2, RAB3C, SPINT1, CTSV, SMO, GRIP1, APEX1, DUSP16, POLR3G, CPVL,
PASK, ABHD12B, RBM38, CDCA7L, TRAP1, CCNJL, DSG2, LINGO1, ZNF462, SET, POLD1, CBLC, MAP3K9, CDCA7, FAM169A, CGN, PRSS8, P2RY1, SLC29A2, CORO2A, DHRS11, NUP210, CRYBG2, NLGN4X, GRM4,
ST6GAL1, FHIP1A, MCRIP2P1, LRRC61, B3GALT5, ENTREP1, HSPD1, NMRK2, MPP2, KCNK5, TNFRSF8, RIMS4, STK26, PROKR1, CACNA2D2, CERS4, CNKSR1, RACK1, LSR, MBTD1, PHLPP1, PCDH11X, PGBD5, WNK3, NPM1,
PKP2, KLKB1, ZNF738, MAPK4, CDH3, CBS, MCM2, XPO5, MAP7, CACNG5, CHST4, JADE1, TTLL4, FGFR4, GRHL2, CYP2S1, TET1, PLCH1, YBX2, KMT5C, BCL9, TEAD4, FGF19, TEDC2, LARGE2,
ADCY2, PREX2, BCAM, TSTD1, LDHB, RHPN2, PTPN6, NLRP2, RP11-313J2.1, CRYGEP, UBE2O, CDH1, RPS11, FAM241B, SLC16A9, KDM1A, PLS1, GPRIN2, TEAD2, DGKK, DNMT3B, TDRKH, AK4, NKX1-2, MCM7
